mitochondrial calcium ion homeostasis
Homo sapiens, Harmonizome dataset GO Biological Process Annotations 2023

Any process involved in the maintenance of an internal steady state of calcium ions within the cytoplasm of a cell or between mitochondria and their surroundings. (Gene Ontology, GO_0051560)

Link: http://amigo.geneontology.org/amigo/term/GO_0051560
Set type: biological process
Association: gene-biological process associations from curated gene annotations
Measurement: association by literature curation

Genes (22):
- PDZD8 (PDZ domain containing 8)
- FATE1 (fetal and adult testis expressed 1)
- MAIP1 (matrix AAA peptidase interacting protein 1)
- MCUB (mitochondrial calcium uniporter dominant negative subunit beta)
- MICU2 (mitochondrial calcium uptake 2)
- ANXA6 (annexin A6)
- AFG3L2 (AFG3 like matrix AAA peptidase subunit 2)
- ATP2A1 (ATPase sarcoplasmic/endoplasmic reticulum Ca2+ transporting 1)
- C19orf12 (chromosome 19 open reading frame 12)
- MICU1 (mitochondrial calcium uptake 1)
- SMDT1 (single-pass membrane protein with aspartate rich tail 1)
- SLC25A23 (solute carrier family 25 member 23)
- LETM1 (leucine zipper and EF-hand containing transmembrane protein 1)
- BCAP31 (B cell receptor associated protein 31)
- TGM2 (transglutaminase 2)
- MCU (mitochondrial calcium uniporter)
- MICU3 (mitochondrial calcium uptake 3)
- RAP1GDS1 (Rap1 GTPase-GDP dissociation stimulator 1)
- SLC8A3 (solute carrier family 8 member A3)
- MCUR1 (mitochondrial calcium uniporter regulator 1)
- FIS1 (fission, mitochondrial 1)
- SLC8B1 (solute carrier family 8 member B1)
